Disease: TTLL5-related retinopathy
Species: Homo sapiens
Database: GenCC gene-disease validity submissions
Identifier: MONDO:1040038

Genes (1):
- TTLL5 (tubulin tyrosine ligase like 5): definitive (autosomal recessive, ClinGen) PMID:18853439 PMID:24791901
